Organism: Macaca mulatta
Source: Gene Ontology annotations
Aspect: biological process
Evidence codes: IEA electronic annotation

Genes annotated directly: involved in, IEA (4):
ALOX5, EFNB2, EPHA4, TNF

GO term: positive regulation of leukocyte adhesion to arterial endothelial cell
Any process that activates or increases the frequency, rate or extent of leukocyte adhesion to arterial endothelial cell.
Identifier: GO:1904999
Synonyms: up regulation of leukocyte adhesion to arterial endothelial cell; up-regulation of leukocyte adhesion to arterial endothelial cell; upregulation of leukocyte adhesion to arterial endothelial cell
Parent terms: is a positive regulation of leukocyte adhesion to vascular endothelial cell; is a regulation of leukocyte adhesion to arterial endothelial cell
Regulates: positively regulates leukocyte adhesion to arterial endothelial cell
